microRNA set: chr12 94561789 94571352
Species: Homo sapiens
Database: miEAA, miRBase Cluster precursor

microRNAs (2):
- hsa-mir-5700
- hsa-mir-7844
